negative regulation of T-helper 1 type immune response
Sus scrofa, Gene Ontology annotations

Any process that stops, prevents, or reduces the frequency, rate, or extent of a T-helper 1 type immune response.

Identifier: GO:0002826
Synonyms: down regulation of T-helper 1 type immune response; down-regulation of T-helper 1 type immune response; downregulation of T-helper 1 type immune response
Parent terms: is a negative regulation of adaptive immune response based on somatic recombination of immune receptors built from immunoglobulin superfamily domains; is a regulation of T-helper 1 type immune response
Regulates: negatively regulates T-helper 1 type immune response
Child terms with annotated genes: negative regulation of T-helper 1 cell differentiation (1)
Aspect: biological process
Evidence codes: IEA electronic annotation

Genes annotated directly (2):
- HAVCR2 (hepatitis A virus cellular receptor 2): involved in, IEA
- IL33R (interleukin 33 receptor): involved in, IEA

Further genes annotated to more specific terms (1):
- ASCL2 (achaete-scute family bHLH transcription factor 2)
